GO term: negative regulation of transcription by RNA polymerase II
Species: Macaca mulatta
Database: Gene Ontology annotations
Description: Any process that stops, prevents, or reduces the frequency, rate or extent of transcription mediated by RNA polymerase II.
Identifier: GO:0000122
Synonyms: down regulation of transcription from RNA polymerase II promoter; down-regulation of transcription from RNA polymerase II promoter; downregulation of transcription from RNA polymerase II promoter; inhibition of transcription from RNA polymerase II promoter; negative regulation of transcription from Pol II promoter; negative regulation of transcription from RNA polymerase II promoter
Parent terms: is a regulation of transcription by RNA polymerase II; is a negative regulation of DNA-templated transcription
Regulates: negatively regulates transcription by RNA polymerase II
Child terms with annotated genes: negative regulation of transcription initiation by RNA polymerase II (8); negative regulation of termination of RNA polymerase II transcription (2); negative regulation of snRNA transcription by RNA polymerase II (1)
Aspect: biological process
Evidence codes: IBA biological aspect of ancestor; IEA electronic annotation; ISS sequence or structural similarity

Genes annotated directly (7):
- FLCN (folliculin): involved in, IEA; IBA; ISS
- FNIP1 (folliculin interacting protein 1): involved in, ISS
- HMGA2 (high mobility group AT-hook 2): involved in, ISS
- IRF2BPL (interferon regulatory factor 2 binding protein like): involved in, ISS PMID:17627301
- NFKB1 (nuclear factor kappa B subunit 1): involved in, ISS; IEA
- PDE2A3: involved in, ISS
- TBL1Y (transducin beta like 1 Y-linked): involved in, IBA; ISS

Genes annotated directly: involved in, IEA (481):
YAP1, ZNF653, PURB, MAD2L2, NR4A3, LOC693860, NIF3L1, MMP12, ZHX1, ZNF692, MAZ, ZBTB16, TAF3, HDAC5, SALL1, MDM4, CTR9, SIRT7, FOXD3, SNW1, NKX6-3, HOXB8, RALY, PAWR, LMO4,
POU6F1, NCK1, SUPT5H, HHEX, SARS1, CBX5, PHF19, ZNF189, ZNF536, PRDM16, ETS2, WWC1, TFEC, MLX, LOC719951, MAP3K10, FST, TBX6, NKX2-5, ZNF252, FOXP2, GPS2, HMBOX1, TRPV1, BACH2,
CITED2, MYOZ2, HINFP, CHD8, ZMYND8, SRC, PARP9, KLF16, SP5, PRDM6, RBPJ, KAT2B, VAX2, CGGBP1, CTNNBIP1, FOXS1, LOC721315, E2F6, ZNF182, SLA2, KDM2A, ESR2, ASCL4, DMBX1, LOC715936,
EDN1, LOXL2, ZC3H12A, TBX20, VSX2, MEF2C, CTNND1, ZNF132, JUN, CALR, CDC73, NR2C1, KDM1A, DACH1, CNBP, TBX3, IRX1, DNAJA3, ZEB2, DLX4, PLK1, SCRT1, TMBIM6, SREBF2, ZNF76,
SGF29, NKX3-1, MXI1, POU4F2, NOP53, POLE3, KEAP1, LEP, OTUD7B, WWC3, NOTCH1, NIPBL, TCF21, SAP30, WWC2, SOX18, CTBP1, PHF6, BIN1, DLX1, ZNF281, DCAF1, RTF1, HNRNPU, FOXC2,
A0A1D5Q2R6, JARID2, HIVEP1, NR4A2, C1QBP, FOXP4, SNAI3, ZHX2, NEDD4, EDNRB, DEAF1, ZNF224, DACT1, LOC708683, TFDP1, RREB1, MAX, SOX13, ZBTB7B, SPDEF, ZNF140, ARID5B, MITF, ZNF107, MTDH,
ZNF750, ZNF678, RXRA, CTCF, ELK3, ZC3H4, WDR5, TRPS1, OVOL3, MCPH1, ZNF136, SDCBP, NFIX, FZD6, MED13, UXT, YBX3, LOC710897, RIF1, SUZ12, DAB2IP, GFI1, IGF2, SIRT2, ZNF350,
CCND1, NR3C1, HOXB13, DKK1, ZNF254, DNMT3A, OTP, DUSP26, FLYWCH1, NFIC, MEF2A, PROX1, ZNF530, HDGF, ASCL1, FOXP3, E2F1, AEBP1, LOC711652, SFPQ, ELK4, ATF4, MEN1, ASCL3, NACC2,
ZKSCAN7, CXXC5, MYB, HDAC9, KAT5, NKX3-2, ZBTB32, TCF3, AR, LOC100426567, ZNF485, LOC693611, ZNF668, TCFL5, ETV5, KLF7, ZNF852, YEATS2, ESX1, EZR, HESX1, ZBTB5, UHRF1, TBX21, LARP7,
ZMYM5, A0A1D5QGN1, CD36, FOXM1, SIRT1, SPI1, THAP7, MSC, ESR1, ZNF174, DLL4, ZNF205, HDAC4, ESRRA, BCL11A, TRAF6, TBX22, ZBTB18, THAP1, NEUROG3, TP53, KLF12, TBXT, ZNF652, DAB2,
CC2D1A, VEGFA, MYOZ1, IRX2, LOC717517, DLG1, CLSTN1, APBB2, PROX2, PAX6, F6SH32, RANBP2, TSC22D4, MDM2, SMAD7, LOC714265, MSX2, PCGF6, A0A5F7ZBN3, MED25, DR1, SATB1, PARP15, EZH2, LOC100424371,
THAP5, MNT, TNF, PSEN1, DDX5, GADD45A, HDAC2, EN1, ZNF175, LOC695938, ZNF605, EFNA1, FOXC1, BATF3, TCF7L2, ETV6, LEF1, PRDM2, APBB1, CBFA2T3, NOC2L, ARX, MORC3, CRYM, VHL,
PTCH1, PRNP, FOXJ1, RELA, PARP1, SMAD5, AEBP2, PHB1, FOXH1, PRDM12, TAF9B, JUND, DRAP1, GTF2IRD1, EPO, ZC3H6, BMP6, FEZF1, GZF1, SP100, IFI16, MXD1, KLF8, SFRP4, PRDM1,
ZNF202, PAF1, HIC1, ZNF239, E2F7, HDAC3, BACH1, PRKN, SMAD3, ZNF608, ZEB1, KAT2A, ZKSCAN3, NOG, PRRX1, WFS1, TBX2, SMYD2, FRK, GFI1B, HIPK2, ZBTB21, ARID5A, HMX1, SNAI2,
IRX3, CRY1, CBFB, CREM, ZNF225, CNOT2, MXD3, IL4, ZNF615, LOC698907, HSF1, FBP1, ZBTB8A, MAFK, ZFHX3, NFIL3, SDR16C5, CRY2, FOXO3, ELANE, ZNF10, CC2D1B, HDAC10, ZBTB7A, POU4F1,
TBL1XR1, REST, LCOR, MBIP, CDX2, IL33, SEMA4D, CEBPG, KLF4, SHOX2, TRPV4, HCLS1, CHD5, KLF11, ZBTB4, ASCL2, ZBTB1, NFATC4, RORC, ZNF221, PTPRC, FOXP1, TRIB3, EP300, CREB1,
ISL1, ZFP36, TCF23, ZNF682, COMMD3, IRF2, E2F8, NUPR2, HAND1, ERF, AMOT, LOC106993074, THAP11, ZNF304, ATN1, CPEB3, RPS14, YWHAZ, PSMD10, TRIM37, DDX20, NCK2, RUNX3, VAX1, ATF3,
TADA3, SNAI1, AURKB, H1-5, IGBP1, SUPT4H1, KLF2, ZNF589, TBX15, TAF1, FOXQ1, SP2, LOC695478, HMGB2, ACE2, ZNF263, PRDM5, ZNF217, ZNF480, HSF4, CUX2, OVOL2, GSC, NR2C2, PLK3,
ANXA4, MYC, ZC3H8, ACVR2B, NOTCH4, IRF8, IKZF5, KLF3, RNF2, SOX30, HDAC7, TAF7, CNOT1, ZNF667, HJV, GLI3, TPR, NFATC2, TNFSF11, E4F1, HOXD9, ZNF219, SPEN, CHD3, ZNF148,
ZNF133, NKAP, EID2, ASCL5, NFE2L3, CREBBP

Genes annotated directly: involved in, IBA; IEA (60):
- BCOR (BCL6 corepressor)
- BEND3 (BEN domain containing 3)
- BHLHE41 (basic helix-loop-helix family member e41)
- CBX6 (chromobox 6)
- CBX7 (chromobox 7)
- DMAP1 (DNA methyltransferase 1 associated protein 1)
- DNAJB1 (DnaJ heat shock protein family (Hsp40) member B1)
- F6YI58
- GATA1 (GATA binding protein 1)
- GATA6 (GATA binding protein 6)
- GATAD2B (GATA zinc finger domain containing 2B)
- GLIS2 (GLIS family zinc finger 2)
- HES1 (hes family bHLH transcription factor 1)
- HES6 (hes family bHLH transcription factor 6)
- HEXIM1 (HEXIM P-TEFb complex subunit 1)
- ID1 (inhibitor of DNA binding 1)
- ID3 (inhibitor of DNA binding 3)
- INSM1 (INSM transcriptional repressor 1)
- KANK2 (KN motif and ankyrin repeat domains 2)
- KCNIP3 (potassium voltage-gated channel interacting protein 3)
- KMT5A (lysine methyltransferase 5A)
- LYAR (Ly1 antibody reactive)
- MACROH2A1 (macroH2A.1 histone)
- MACROH2A2 (macroH2A.2 histone)
- MBD2 (methyl-CpG binding domain protein 2)
- NCOR1 (nuclear receptor corepressor 1)
- NCOR2 (nuclear receptor corepressor 2)
- NR0B1 (nuclear receptor subfamily 0 group B member 1)
- NR1D1 (nuclear receptor subfamily 1 group D member 1)
- NR1D2 (nuclear receptor subfamily 1 group D member 2)
- NR1H3 (nuclear receptor subfamily 1 group H member 3)
- NR1H4 (nuclear receptor subfamily 1 group H member 4)
- NR2F2 (nuclear receptor subfamily 2 group F member 2)
- NRIP1 (nuclear receptor interacting protein 1)
- OSR1 (odd-skipped related transcription factor 1)
- PER3 (period circadian regulator 3)
- PIAS1 (protein inhibitor of activated STAT 1)
- PPARA (peroxisome proliferator activated receptor alpha)
- RIPPLY3 (ripply transcriptional repressor 3)
- SAMD1 (sterile alpha motif domain containing 1)
- SIN3A (SIN3 transcription regulator family member A)
- SIRT6 (sirtuin 6)
- SKI (SKI proto-oncogene)
- SKOR2 (SKI family transcriptional corepressor 2)
- SOX11 (SRY-box transcription factor 11)
- SOX4 (SRY-box transcription factor 4)
- SOX9 (SRY-box transcription factor 9)
- SUDS3 (SDS3 homolog, SIN3A corepressor complex component)
- TBL1X (transducin beta like 1 X-linked)
- TGIF1 (TGFB induced factor homeobox 1)
- TGIF2 (TGFB induced factor homeobox 2)
- URI1 (URI1 prefoldin like chaperone)
- USP2 (ubiquitin specific peptidase 2)
- VDR (vitamin D receptor)
- ZBED2 (zinc finger BED-type containing 2)
- ZBTB14 (zinc finger and BTB domain containing 14)
- ZBTB2 (zinc finger and BTB domain containing 2)
- ZBTB46 (zinc finger and BTB domain containing 46)
- ZGPAT (zinc finger CCCH-type and G-patch domain containing)
- ZNF366 (zinc finger protein 366)

Genes annotated directly: involved in, IBA (126):
- MAGEH1 (MAGE family member H1)
- MAEL (maelstrom spermatogenic transposon silencer)
- ZNF658 (zinc finger protein 658)
- BCORL1 (BCL6 corepressor like 1)
- GATA5 (GATA binding protein 5)
- BMI1 (BMI1 proto-oncogene, polycomb ring finger)
- SOX3 (SRY-box transcription factor 3)
- HES3 (hes family bHLH transcription factor 3)
- GATA4 (GATA binding protein 4)
- HIC2 (HIC ZBTB transcriptional repressor 2)
- MAGEB10 (MAGE family member B10)
- ZBTB25 (zinc finger and BTB domain containing 25)
- HES7 (hes family bHLH transcription factor 7)
- PER2 (period circadian regulator 2)
- NR0B2 (nuclear receptor subfamily 0 group B member 2)
- LOC704512
- MTA1 (metastasis associated 1)
- HES2 (hes family bHLH transcription factor 2)
- SOX8 (SRY-box transcription factor 8)
- MAGED2 (MAGE family member D2)
- MAGEA10 (MAGE family member A10)
- THRB (thyroid hormone receptor beta)
- ZBTB37 (zinc finger and BTB domain containing 37)
- F6VBF0
- ZBTB35 (zinc finger and BTB domain containing 35)
- ZNF337 (zinc finger protein 337)
- ZNF572 (zinc finger protein 572)
- ZNF473 (zinc finger protein 473)
- LOC702090 (melanoma-associated antigen 11)
- MAGED1 (MAGE family member D1)
- MIER3 (MIER family member 3)
- ATXN1L (ataxin 1 like)
- BRMS1 (BRMS1 transcriptional repressor and anoikis regulator)
- PHF12 (PHD finger protein 12)
- NR1I2 (nuclear receptor subfamily 1 group I member 2)
- NR1I3 (nuclear receptor subfamily 1 group I member 3)
- MBD1 (methyl-CpG binding domain protein 1)
- ZBTB39 (zinc finger and BTB domain containing 39)
- MBD3 (methyl-CpG binding domain protein 3)
- ZNF616 (zinc finger protein 616)
- ZBTB49 (zinc finger and BTB domain containing 49)
- MAGEE2 (MAGE family member E2)
- EHMT1 (euchromatic histone lysine methyltransferase 1)
- MAGEB18 (MAGE family member B18)
- FHL2 (four and a half LIM domains 2)
- LOC114669762
- MBD3L1 (methyl-CpG binding domain protein 3 like 1)
- EHMT2 (euchromatic histone lysine methyltransferase 2)
- HES4 (hes family bHLH transcription factor 4)
- SAP130 (Sin3A associated protein 130)
- ATXN1 (ataxin 1)
- OSR2 (odd-skipped related transciption factor 2)
- LOC705273 (methyl-CpG-binding domain protein 3-like 5)
- LOC697149
- LOC699556 (uncharacterized LOC699556)
- LRRFIP1 (LRR binding FLII interacting protein 1)
- MAGEE1 (MAGE family member E1)
- SOX10 (SRY-box transcription factor 10)
- ZBTB20 (zinc finger and BTB domain containing 20)
- RARG (retinoic acid receptor gamma)
- MAGEF1 (MAGE family member F1)
- LIN37 (lin-37 DREAM MuvB core complex component)
- ZBTB12 (zinc finger and BTB domain containing 12)
- RARA (retinoic acid receptor alpha)
- PCGF1 (polycomb group ring finger 1)
- MTA2 (metastasis associated 1 family member 2)
- F7GPH1
- ZBTB10 (zinc finger and BTB domain containing 10)
- MAGEB1 (MAGE family member B1)
- MIER1 (MIER1 transcriptional regulator)
- MAGEB3 (MAGE family member B3)
- ZBTB17 (zinc finger and BTB domain containing 17)
- SOX15 (SRY-box transcription factor 15)
- LOC706218 (melanoma-associated antigen 2)
- KRABD4 (KRAB domain containing 4)
- LOC114669842 (melanoma-associated antigen 11)
- MAGEB5 (MAGE family member B5)
- LOC700640
- HELT (helt bHLH transcription factor)
- GATA3 (GATA binding protein 3)
- DNAJB4 (DnaJ heat shock protein family (Hsp40) member B4)
- LOC706103 (melanoma-associated antigen 3)
- PPARG (peroxisome proliferator activated receptor gamma)
- MAGEB17 (MAGE family member B17)
- ZBTB26 (zinc finger and BTB domain containing 26)
- PPARD (peroxisome proliferator activated receptor delta)
- N4BP2L2 (NEDD4 binding protein 2 like 2)
- ZNF510 (zinc finger protein 510)
- LOC706478 (melanoma-associated antigen 8)
- SKOR1 (SKI family transcriptional corepressor 1)
- THRA (thyroid hormone receptor alpha)
- LOC106994839 (uncharacterized LOC106994839)
- LMCD1 (LIM and cysteine rich domains 1)
- A0A5F8ART4
- ZNF648 (zinc finger protein 648)
- LOC106995345 (uncharacterized LOC106995345)
- BHLHE40 (basic helix-loop-helix family member e40)
- SIN3B (SIN3 transcription regulator family member B)
- ZBTB45 (zinc finger and BTB domain containing 45)
- LDB1 (LIM domain binding 1)
- LOC699178 (uncharacterized LOC699178)
- INSM2 (INSM transcriptional repressor 2)
- MAGEA9B (MAGE family member A9B)
- BRMS1L (BRMS1 like transcriptional repressor)
- ZBTB34 (zinc finger and BTB domain containing 34)
- LOC720024 (uncharacterized LOC720024)
- NR1H2 (nuclear receptor subfamily 1 group H member 2)
- LOC699802 (uncharacterized LOC699802)
- MIER2 (MIER family member 2)
- LOC705164
- ZBTB33 (zinc finger and BTB domain containing 33)
- RARB (retinoic acid receptor beta)
- LOC720207 (uncharacterized LOC720207)
- PATZ1 (POZ/BTB and AT hook containing zinc finger 1)
- MAGEA4 (MAGE family member A4)
- SOX21 (SRY-box transcription factor 21)
- LOC711544 (melanoma-associated antigen 3)
- TGIF2LX (TGFB induced factor homeobox 2 like X-linked)
- ZBTB6 (zinc finger and BTB domain containing 6)
- HES5 (hes family bHLH transcription factor 5)
- RIPPLY1 (ripply transcriptional repressor 1)
- NDN (necdin, MAGE family member)
- GATA2 (GATA binding protein 2)
- BCL6B (BCL6B transcription repressor)
- MAGEC2 (melanoma antigen family C, 2)
- CABIN1 (calcineurin binding protein 1)

Genes annotated directly: involved in, IEA; IBA (25):
GATAD2A, WWP2, ZFPM2, TRIM27, EED, PCGF2, BCL6, HEY1, DNMT3B, NFX1, NR2F1, HEY2, CBX4, ID2, HEYL, NR2F6, MECP2, CBX8, HEXIM2, ID4, DDIT3, SKIL, SUFU, CBX2, ZFPM1

Genes annotated directly: involved in, IEA; ISS (4):
- TFAP2B (transcription factor AP-2 beta)
- MED1 (mediator complex subunit 1)
- FASLG (Fas ligand)
- FNIP2 (folliculin interacting protein 2)

Further genes annotated to more specific terms (3):
SCAF8 SCAF4 ZNF451
